Organism: Homo sapiens
Source: DGIdb

Targets (11):
- CYP2E1 (cytochrome P450 family 2 subfamily E member 1): NCI
- HSD17B10 (hydroxysteroid 17-beta dehydrogenase 10): DTC
- CYP1A2 (cytochrome P450 family 1 subfamily A member 2): DTC, PharmGKB
- CYP2C19 (cytochrome P450 family 2 subfamily C member 19): DTC
- CCL18 (C-C motif chemokine ligand 18): inhibitor; ChEMBL
- UGT2B7 (UDP glucuronosyltransferase family 2 member B7): PharmGKB
- CYP2D6 (cytochrome P450 family 2 subfamily D member 6 (gene/pseudogene)): DTC, PharmGKB
- CYP3A4 (cytochrome P450 family 3 subfamily A member 4): DTC
- CYP2C9 (cytochrome P450 family 2 subfamily C member 9): DTC
- G6PD (glucose-6-phosphate dehydrogenase): PharmGKB
- BAX (BCL2 associated X, apoptosis regulator): NCI

Compound: CIPROFLOXACIN
